PMC12211054-spectrum.00100-25-s0002.pdf-69-SNAPC4_SNAPC4
Homo sapiens, Harmonizome dataset Rummagene Transcription Factor Associations 2026

Study: PMC12211054
Set type: transcription factor
Association: gene-transcription factor associations from automated text-mining of biomedical literature
Measurement: association by text-mining

Genes (41):
- SPIN2A (spindlin family member 2A)
- SRM (spermidine synthase)
- SOX18 (SRY-box transcription factor 18)
- SP2 (Sp2 transcription factor)
- SPAG9 (sperm associated antigen 9)
- SRSF1 (serine and arginine rich splicing factor 1)
- SPAG16 (sperm associated antigen 16)
- SON (SON DNA and RNA binding protein)
- SORBS2 (sorbin and SH3 domain containing 2)
- SPEGNB (SPEG neighbor)
- SNRK (SNF related kinase)
- SPPL2A (signal peptide peptidase like 2A)
- SNX14 (sorting nexin 14)
- SOCS5 (suppressor of cytokine signaling 5)
- SRP14 (signal recognition particle 14)
- SPOCK1 (SPARC (osteonectin), cwcv and kazal like domains proteoglycan 1)
- SPIN1 (spindlin 1)
- SP3 (Sp3 transcription factor)
- SPACA6 (sperm acrosome associated 6)
- SP5 (Sp5 transcription factor)
- SPHK2 (sphingosine kinase 2)
- SRPK2 (SRSF protein kinase 2)
- SOX13 (SRY-box transcription factor 13)
- SNX8 (sorting nexin 8)
- SNX13 (sorting nexin 13)
- SNX12 (sorting nexin 12)
- SNX18 (sorting nexin 18)
- SOCS4 (suppressor of cytokine signaling 4)
- SPDYE12 (speedy/RINGO cell cycle regulator family member E12)
- SORBS3 (sorbin and SH3 domain containing 3)
- SREK1 (splicing regulatory glutamic acid and lysine rich protein 1)
- SRP9 (signal recognition particle 9)
- SRRM1 (serine and arginine repetitive matrix 1)
- SRPK1 (SRSF protein kinase 1)
- SOX12 (SRY-box transcription factor 12)
- SP140L (SP140 like nuclear body protein)
- SPOPL (speckle type BTB/POZ protein like)
- SNCAIP (synuclein alpha interacting protein)
- SPI1 (Spi-1 proto-oncogene)
- SPATA2L (spermatogenesis associated 2 like)
- SREK1IP1 (SREK1 interacting protein 1)
